ganglioneuroma
Homo sapiens, Harmonizome dataset HPO Gene-Disease Associations

Link: http://compbio.charite.de/hpoweb/showterm?id=HP:0003005
Set type: phenotype
Association: gene-phenotype associations by mapping disease genes to disease phenotypes
Measurement: association by data aggregation

Genes (7):
ASCL1 BDNF EDN3 GDNF NME1 PHOX2B RET
